Gene set: WEE1
Organism: Homo sapiens
Source: Harmonizome dataset KEA Substrates of Kinases
Set type: kinase
Association: substrate-kinase associations from low-throughput or high-throughput phosphoproteomics data
Measurement: association by data aggregation
WEE1 G2 checkpoint kinase. This gene encodes a nuclear protein, which is a tyrosine kinase belonging to the Ser/Thr family of protein kinases. This protein catalyzes the inhibitory tyrosine phosphorylation of CDC2/cyclin B kinase, and appears to coordinate the transition between DNA replication and mitosis by protecting the nucleus from cytoplasmically activated CDC2 kinase. [provided by RefSeq, Jul 2008] (NCBI Entrez Gene Database, 7465)
Link: http://www.ncbi.nlm.nih.gov/gene/7465

Genes (7):
- CDK1 (cyclin dependent kinase 1)
- CDK2 (cyclin dependent kinase 2)
- CSNK2A1 (casein kinase 2 alpha 1)
- HSP90AA1 (heat shock protein 90 alpha family class A member 1)
- SFN (stratifin)
- WEE1 (WEE1 G2 checkpoint kinase)
- YWHAZ (tyrosine 3-monooxygenase/tryptophan 5-monooxygenase activation protein zeta)
